Gene set: hsa-miR-323b-3p
Species: Homo sapiens
Database: Harmonizome dataset TargetScan Predicted Nonconserved microRNA Targets
Link: http://www.targetscan.org/cgi-bin/targetscan/vert_70/targetscan.cgi?mirg=hsa-miR-323b-3p
Set type: microRNA
Association: target gene-microRNA associations predicted using nonconserved miRNA seed sequences
Measurement: association by computational motif search

Genes (297):
MOCS3, GPC2, SPAST, DDX53, RECQL, ZC4H2, ZNF260, SMIM13, TCEAL4, AFMID, ERBIN, PDLIM5, NPHP3, SCN2A, ZPR1, SPATA4, NME9, NEMF, TRNT1, ZNF189, MAGEB18, PTPRQ, ZNF747, ZBTB38, DDX43,
TRIM48, NUP160, LPAR5, ZNF398, PDC, RBM8A, HTRA4, DNAH2, PCMTD1, RBMS2, STAT2, TRPM7, C1QC, NUP35, UPF3A, PSMC6, HGD, KCNMA1, AP1S2, SNRNP48, BAG5, ZNF695, SIAE, UBR1, UBR7,
ZNF555, ZNF317, KAZALD1, PDXDC1, SAT2, FBXO40, WDR33, SCD5, ZNF594, RNF103, SMARCA2, CCN1, SNX24, TMEM39A, TMEM140, ZNF841, WNT2B, RAI14, ZFP1, SP100, PIGT, OGN, CNOT4, CWC22, VPS13A,
USP49, TIMELESS, GPR22, RAB18, C20orf202, ZNF117, NPAS2, MOSMO, OSTM1, CBLL1, CALHM5, METTL21A, SMC6, ARLN, MLXIP, SPOPL, TPD52, KCNJ1, PALD1, CRYZ, ZNF616, ZNF92, FOSL2, TASOR, NPTX2,
GIGYF2, URB2, UPB1, LPL, CLVS2, SNX18, EHBP1, IL12RB2, PLIN5, ZNF607, TXNDC16, IFIT5, DOP1B, RP1, MTCP1, AGPAT4, TIGIT, CERS6, PLCL1, AHI1, BRWD3, RCE1, LMOD2, CIMAP3, ACBD6,
RB1, ISX, RNLS, RAD51B, SNRPC, SCOC, PPP3CA, FAM227A, LRCH2, ELF1, ANAPC16, PRPS2, NCOA3, SYNJ2BP, CNTNAP3B, VPS41, MTCH1, POLR1D, LIMK2, ADAMTS1, SPECC1L, RAB12, C5orf63, DCUN1D5, POLQ,
SERPINE2, LMO7, EXOC6, ECM2, VCAN, BPIFC, SHQ1, GABRG2, MEAF6, EPHA3, ZMYND8, SNCA, SLC10A2, TRIM68, SHLD1, PRR27, TMEM200A, DDX52, VPS13D, SNAP23, VPS13C, HNRNPD, CABCOCO1, ARL8B, YWHAG,
NEIL2, ZNF572, COL19A1, RHOA, MAGOHB, UPP2, GDE1, CHML, CD34, ZNF568, DMD, SLC38A4, ZNF236, TRIM49, DISC1, BAALC, HTR3D, MARCKS, FAM120C, SCAND3, TRIM49C, CDC25C, USP9X, GCOM1, ATP5MC3,
RALGAPB, C18orf63, OXGR1, VSNL1, TAF11, FBXW2, POLR2M, ARL5B, MSTN, RAB9B, PAICS, ZNF28, MAOA, LDHA, UBASH3B, COL9A1, MYO10, INPP5F, TRPA1, CRIP2, FUBP1, ARHGAP19, OSBPL3, JAK3, SCML2,
RNF169, IQCH, CPLANE2, RALGPS1, MLLT3, TRAK1, SIGLEC6, CLDN7, MOB1B, SLC25A36, SPOCK3, ALDH1L2, ZNF385B, ADAM9, MORN4, NEU3, HELLS, CCND2, ZNF569, WDR6, BCL2L13, NIPA1, NLE1, ARHGAP10, PCNP,
FAM161A, ZWILCH, CLEC2L, IRF2BPL, EIF1AX, EMP1, SACK1D, IRAK2, MAMDC2, DNAJC25, RREB1, C5orf24, APPL1, GET4, ANP32B, RWDD4, FTO, CHRNA10, GIMAP4, ZNF718, SLC5A7, PMPCB, FOXM1, EEF1AKMT3, PPP1R3C,
DYRK3, AP5B1, FATE1, FKBP11, USP8, HEPH, DSG3, RHOT1, PCDHB16, HNRNPR, SPTLC2, DNAJC3, MIS18BP1, MRPL35, CHURC1, AHCTF1, TM9SF3, BRCA2, HECTD4, PEX5L, TMEM167A, ARHGEF37
